Compound: tryptamine
Species: Homo sapiens
Database: DSigDB
Evidence: ChEMBL activity

Targets (2):
- CYP1A2 (cytochrome P450 family 1 subfamily A member 2): AC50 3162.28 nM
- NFKB1 (nuclear factor kappa B subunit 1): Potency 12589.3 nM
